Organism: Canis lupus familiaris
Source: Gene Ontology annotations
Aspect: biological process
Evidence codes: IEA electronic annotation

Genes annotated directly (1):
- GJA1 (gap junction protein alpha 1): involved in, IEA

GO term: glutamate secretion
The controlled release of glutamate by a cell. The glutamate is the most abundant excitatory neurotransmitter in the nervous system.
Identifier: GO:0014047
Parent terms: is a dicarboxylic acid transport; is a acidic amino acid transport; is a secretion by cell; is a nitrogen compound transport
